# Plasma cell dyscrasia

Organism: Homo sapiens
Source: Enrichr library DisGeNET
Set type: genes associated with a disease
Resource: https://www.disgenet.org

Genes (27):
- SUMO1 (small ubiquitin like modifier 1)
- IL4 (interleukin 4)
- HRAS (HRas proto-oncogene, GTPase)
- TP53 (tumor protein p53)
- MYOM2 (myomesin 2)
- DIS3 (DIS3 exosome endoribonuclease and 3'-5' exoribonuclease)
- IL6 (interleukin 6)
- GGT1 (gamma-glutamyltransferase 1)
- EPHB2 (EPH receptor B2)
- BCL10 (BCL10 immune signaling adaptor)
- KRAS (KRas proto-oncogene, GTPase)
- RB1 (RB transcriptional corepressor 1)
- HTC2 (hypertrichosis 2 (generalized, congenital))
- CDKN2B (cyclin dependent kinase inhibitor 2B)
- EGLN3 (egl-9 family hypoxia inducible factor 3)
- TP73 (tumor protein p73)
- DCC (DCC netrin 1 receptor)
- CCND1 (cyclin D1)
- MAPK1 (mitogen-activated protein kinase 1)
- BCL2 (BCL2 apoptosis regulator)
- CCND2 (cyclin D2)
- CDKN2A (cyclin dependent kinase inhibitor 2A)
- IGH (immunoglobulin heavy locus)
- HSP90AA1 (heat shock protein 90 alpha family class A member 1)
- EGLN1 (egl-9 family hypoxia inducible factor 1)
- SGCG (sarcoglycan gamma)
- MAP2K7 (mitogen-activated protein kinase kinase 7)
